Organism: Candida albicans SC5314
Source: Gene Ontology annotations
Aspect: biological process
Evidence codes: IBA biological aspect of ancestor

Genes annotated directly (1):
- CAALFM_C200230WA (arginyltransferase): involved in, IBA

Further genes annotated to more specific terms (106):
AMN1, APC1, BLM3, CAALFM_C101300WA, CAALFM_C101890CA, CAALFM_C102440CA, CAALFM_C104560WA, CAALFM_C104960CA, CAALFM_C106200WA, CAALFM_C107220WA, CAALFM_C107390WA, CAALFM_C109840CA, CAALFM_C206120CA, CAALFM_C207610CA, CAALFM_C210850CA, CAALFM_C300380CA, CAALFM_C300940WA, CAALFM_C302770CA, CAALFM_C304870WA, CAALFM_C304970CA, CAALFM_C305680WA, CAALFM_C305850WA, CAALFM_C306560WA, CAALFM_C400470CA, CAALFM_C401470WA,
CAALFM_C402960WA, CAALFM_C403920WA, CAALFM_C404090CA, CAALFM_C404750WA, CAALFM_C405220CA, CAALFM_C405250WA, CAALFM_C405340WA, CAALFM_C406740CA, CAALFM_C500060CA, CAALFM_C502390CA, CAALFM_C502450WA, CAALFM_C600170CA, CAALFM_C602300CA, CAALFM_C604050WA, CAALFM_C604470CA, CAALFM_C703140WA, CAALFM_C703240WA, CAALFM_CR00370WA, CAALFM_CR01170WA, CAALFM_CR01820WA, CAALFM_CR03560WA, CAALFM_CR05980WA, CAALFM_CR09750CA, CAALFM_CR10020CA, CAALFM_CR10810CA,
CDC20, CDC23, CDC27, CDC34, CDC48, CDC53, CDH1, DOA1, DOA10, ECM29, ECS3, FGR51, GRR1, HRD1, KAR2, MNS1, MSI3, PR26, PRE1, PRE10, PRE2, PRE3, PRE4, PRE5, PRE6,
PRE8, PRE9, PUP1, PUP2, RAD23, RAD6, RAD7, RPN1, RPN10, RPN11, RPN12, RPN2, RPN4, RPN7, RPN8, RPT1, RPT2, RPT4, RPT5, RPT6, RTT101, SCL1, SHP1, SKP1, TIP120,
UBC15, UBC4, UBC7, UBP6, UBR1, YUH2

GO term: proteasomal protein catabolic process
The chemical reactions and pathways resulting in the breakdown of a protein or peptide by hydrolysis of its peptide bonds that is mediated by the proteasome.
Identifier: GO:0010498
Synonyms: proteasome-mediated protein catabolic process; proteasome-mediated protein catabolism
Parent terms: is a protein catabolic process
Child terms with annotated genes: proteasomal ubiquitin-independent protein catabolic process (1); ERAD pathway (21); proteasome-mediated ubiquitin-dependent protein catabolic process (87)
